Organism: Homo sapiens
Source: GTRD 20.06 (part 1 of 4)
Method: at least one ChIP-seq meta-cluster of the factor in the promoter, -1000 to +100 bp from the transcription start site

Bound genes (9820):
SLC35A4, CASP7, LEFTY1, SLC35D4, TSHZ2, RIN3, RN7SK, CD99L2, DRAP1, MIR4441, PRR11, UQCRC1, PRSS36, AP000936.1, AC009139.1, EPO, ZBTB24, ZHX1, DENND4B, GNE, SNX19, FNTA, ENSG00000279591, ITGB2, SCYL3,
TMEM39A, EHD4, PARP2, GINS2, BRMS1L, USP3, LOC101928924, ENSG00000258325, CHID1, ATRAID, DTWD2, ENSG00000249494, AC100778.1, TNPO2, RPS14, ATP6AP1, CRYBB2P1, F11R, RBL1, S100A2, RHPN2, ANKRD42-DT, ENSG00000254699, ATP6V1G2-DDX39B, AC098850.2,
OTOP2, SRCAP, MIR5707, ENSG00000248121, COX7A2L, PIAS2, SPATS2L, FUCA1, ENSG00000259467, CAP1, MPHOSPH10P1, CAMK2N1, LNCATV, AC007950.2, LCA5L, NOL11, PDK4, SCNN1D, LOC124902769, CALM1, PLA2G7, LOC124900229, ENSG00000226580, SRRM2-AS1, HIP1,
RAMP1, SLC30A6-DT, CEP85, TCF4-AS1, COL9A3, GLTPD2, NICOL1, POLD4, REXO2, HNRNPD, TIPARP, RNF168, SELENOP, CAPN2, PCNX4, ENSG00000151067, RAP2B, TNIP1, ODR4, ENSG00000064489, ERVK3-1, CCDC183, ENSG00000232298, AC008507.2, AL158847.1,
ENSG00000258728, AGMAT, ENSG00000280022, YPEL2, FITM2, ZMYND12, RILPL2, PTPN18, HSPA8, ACTR3C, ZSCAN31, SH3BP4, TNS2, RNPS1, LINC02901, VWA8-AS1, RPS7P12, KCTD21-AS1, AL359878.1, AFF4-DT, DCTN6, BTAF1, MRPL51, E4F1, EIF3F,
AL033384.1, GSS, CFAP410, ZNF416, LRRC23, TEX10, ENSG00000232725, XPA, MRPL1, ENSG00000256904, PGLS-DT, BRI3BP, TWF1, KRABD5, BAG6, AC025271.3, FNBP1, ENSG00000267658, TRAV18, CCDC184, EEPD1, S100PBP, CTXN1, HMCN1, ZMIZ2,
LINC01398, APOL2, TBX6, ENSG00000262962, GALK2, KCNK5, ECSIT, SSUH2, CHCT1, CASZ1, BRD8, EEA1, LINC01619, CHML, ALG3, COX18, ENSG00000262708, ARL6, NAA38, EIF2A, ENSG00000262481, ENSG00000223398, TRADD, NDUFS4, TRGC1,
ACOT13, Metazoa_SRP, FAUP4, PLD3, ERCC6L2-AS1, INSIG1-DT, ENSG00000223396, RAB3IP-DT, ATXN7L3, ENSG00000265853, ZRANB2, ADAMTSL5, KCTD21, MICAL2, BOD1L1, TMEM127, LINC01909, WHR1, CFAP251, ENSG00000241993, ENSG00000279655, SMCO4, KPNB1-DT, SYNE1, TNRC18,
DNTTIP1, PRMT5, ENSG00000258674, ZNF225, LOC124902453, AL512625.2, EEF2K, SPTLC2, SPRTN, C6orf62, RPL26P8, ENSG00000218198, MTOR, AF127936.1, SNORD96B, NAV2-AS3, FAM32A, SATB2, SYS1, ACADSB, RDH10-AS1, ENSG00000260803, BAMBI, KHDRBS3, ELL2,
NDUFA12, HEXD, VTI1A, MCRS1, TMEM107, ENSG00000253603, MIR644A, C19orf48P, ENSG00000198106, COL18A1, NME1, CACNB2, ZNF426-DT, CRKL, TLE5, GTF3C3, OSBPL10, ANKRD26, NOP53, UBP1, TULP1, MROH7, TYW5, CERS4, IRF9,
ADSL, NFE2L2, SNORD25, ENSG00000274732, STX18, LINC02889, CEP295NL, PSMD9, ARSH, NUFIP2, PEX3, RRAGA, INCENP, AHCYL1, LSM6, ENSG00000273154, ZNF770, ATP13A4, AP000769.2, MYO9B, ENSG00000261717, DNAJC17, SELENOK, HSPBP1, ZNF48,
HSPBAP1, VSIG10L, C7orf25, PRPSAP1, PSMF1, GPRC5B, RPL5, NSRP1, KCNC4-DT, TPT1, FLYWCH2, ENSG00000235035, PEX13, ENSG00000244879, ENSG00000278778, R3HDM1, PSMB3, LOC100288637, SARS2, RNVU1-4, LYPD6B, HIP1R, BTF3L4, ATXN3, PIANP,
TRNAU1AP, SCYL1, MTCYBP6, PTRH2, ACAT1, FGFBP2, ENSG00000225880, LTBP4, TRIM4, ZNF514, SLC19A3, FGD3, LOC124900193, TMEM120B, LDLRAP1, LTV1, CYP1A1, SUGT1P4-STRA6LP-CCDC180, POLR2C, ENSG00000232022, FNIP2, ENSG00000279174, CPSF3, ARHGEF16, ZNF763,
RNU6-1160P, MT-TM, NUP50-DT, CPEB2-DT, GTF3C2-AS2, KDM5C, SLC25A39, DNAJC27, BFSP2, LPP, INPP4B, BEST3, ZNF473, FKBP15, AL138966.2, NGRN, COQ6, CDC37L1-DT, CYP4F3, MIR7155, NACA, PSG8, STOML1, LINC02028, CHMP5,
CDYL2, SLC2A6, SLC20A2, ELP2, CAPS2, ENSG00000224465, TARDBP, TMBIM1, ENSG00000254554, ZFAND2A-DT, PCK1, MIR5588, DKFZP434A062, KANK3, ZBTB10, MEPCE, NADK, LOC105375341, BMI1, LINC02669, AOX1, PPT1, RAB11FIP2, GANC, ENSG00000241362,
ENSG00000268614, ABI2, LRP2, ATP5MC3, TEX30, RPF2, GRHL2-DT, ENSG00000233528, RPL23AP79, ENSG00000250938, COG2, ENSG00000261071, ENSG00000237276, TMEM161B-DT, DCAF11, MAPK1IP1L, MBNL1, TIMM50, MRPL49, RNY3P11, PGPEP1, SRPRB, ZNF675, SLC52A2, BSN,
JADE1, ATP8A2, TK2, TEX14, ENSG00000277718, ZXDC, AC084211.1, FBXO45, LINC02130, SPOCD1, MPHOSPH9, LOC124900316, PXN-AS1, ENSG00000223734, TRAPPC12, ENSG00000256708, ENSG00000272438, PRTFDC1, ATF6, ABR, ZBTB37, AC051649.1, AC135166.1, GOSR1, AL132712.1,
ECM1, ZNF286A, REL, ENSG00000237361, ENSG00000279806, SNORD101, TMEM40, ARHGAP29, KDM8, LDHD, COL20A1, ACSM3, MIR3189, SNX1, SPAG16, PSME3, KRTCAP2, GABBR1, HAGH, TMC8, RNF207, PEG10, SOCS7, NKD1, ENSG00000254275,
LARP4B, WASF2, MAP1LC3B2, PRAG1, ZNF704, TAF5L, PTGES2, ENTPD2, CHP1, DNMT1, PPARD, RBM23, MARK4, ENSG00000261420, MELK, ITGBL1, MIR151B, EPC2, TULP3, DHX30, ENSG00000256925, MSANTD2-AS1, TLR5, CYREN, MAGI2-AS3,
FAM9B, ZC3H11A, ADIPOQ, AASDH, RASSF5, NOBOX, SLC9A8, SLC66A1, GSE1, XPOT, DCTPP1, TSPAN13, SQSTM1, MIAT, MYZAP, LGALS3BP, ARID2, C4BPB, APOBEC3C, VASH2, RNU1-32P, HDDC3, RBM26, RNA5SP512, TUBB2A,
ESCO1, PSMD14-DT, TSEN15, ENSG00000230124, ENSG00000239395, PAH, COMMD3, ENSG00000280734, ATPAF1, SMARCC2, NT5C2, MRPS30, ZNF692, PKD2, LSM8, ID2-AS1, EIF2B4, RRP7BP, ENSG00000255568, MT-TP, LOC101929566, FBXL19, ZNF2, FAM47E-STBD1, ENSG00000250529,
ENSG00000227702, PCGF3, RPL35AP, RBBP5, FAHD1, WIPF2, SDR42E1, MIR17HG, MIS18BP1, RNU6-275P, ENSG00000258741, TAF13P2, SYNRG, AMN, ENSG00000233108, EED, ZSWIM1, SMIM14-DT, AC064801.1, AC010973.2, CALB2, LYPD3, ABCB7, TEX9, PDLIM7,
NDUFA5, GCC1, CNIH1, SNRNP35, PHETA1, PPP5D1P, AC034223.1, MPG, ELN-AS1, ENSG00000204110, C15orf61, ENSG00000271526, COG3, DNMT3B, PKP2, BRAT1, ATP5MK, USP15, MIIP, WIPI2, AC090607.5, ARPC5L, RNU6-563P, ENSG00000261029, TACO1,
CROCCP3, HIST1H3C, WAS, NAE1, AL031280.1, CPSF4, BHLHE40, ANLN, EFCAB11, ENSG00000260285, OVOL2, WDR97, ENSG00000235910, ENSG00000280211, UGT1A12P, ENSG00000214439, MCEE, UBA2, ANAPC11, ATP6V1E2, ENSG00000228265, VARS1, AL445490.1, ENSG00000169084, LIPT1,
AC091965.1, HTR4, LINC01460, RPS24, SMO, B9D1, ENPP3, TOR1B, STYK1, RBAK, MBP, SNORD115-3, NRP1, LINC00592, AC243960.1, ENSG00000267905, NYNRIN, NEAT1, IMPA2, TTC1, NR4A3, EFNA5, AL137796.1, LRRC73, AC027801.3,
DGUOK, CDC42BPG, PSCA, PSEN2, DAGLA, NR4A2, CTR9, MCM9, ADRA1D, ENSG00000248740, CENPQ, ENSG00000249378, STRBP, AC074032.1, MIR300, ENSG00000100101, SH3BP5, ENSG00000280987, ARHGEF12, SS18, E2F3, AC005224.1, GTF2A1, ZMPSTE24, OXSM,
ZMYM4, ENSG00000277427, DRAM2, AC099541.1, FHIP1B, RUSF1-DT, FLNB, RAB8A, RBP5, PPP1R9B, RPLP0, LINC01844, KIF2A, CEACAM16-AS1, CDH23, TTC19, UQCRB-AS1, RNA5SP131, CCDC121, AFMID, MIR2113HG, AP001437.1, TPGS1, BRPF3, NAGLU,
MAPRE3, IFITM2, AFF4, GIHCG, SLC39A10, GEMIN7, ARPC4-TTLL3, AC007029.1, ENSG00000254287, RECQL4, ENSG00000279368, GRAMD2B, KDM3B, HDLBP, ARRB2, HOOK3, PLA2G6, SLC67A1, ENSG00000229112, AC136475.9, CYFIP1, MAPK3, AC000035.1, AL031665.2, ZNF740,
CFAP210, UBAC1, CNEP1R1, RN7SL346P, FLJ30679, MIR4259, MON1A, LOC105376429, SF3B1, ATAD2, MIR3616, ORMDL3, UNK, RABEP2, ENSG00000253102, SH3D19, DCLRE1C, DNAAF3, GNA15-DT, MAP3K14, POMT1, AL360268.2, MT-ATP8, SCARNA2, DDX60L,
ENSG00000229388, PSMD7, RHOA, ZNF570, SEMA4B, LRRC8D, RBP2, ENSG00000244167, HOXB8, C1orf74, RNU6-8, CRCP, MYADM, ILK, FBXW9, EPHA1, AKIRIN1, HPN, USP42, KMT5B, PDIA6, ZNF280B, RPL10A, GRAMD1A, GPR176,
ZNF433, QSER1, FBXO21, AC009303.3, NAAA, AC011473.3, INSIG1, ZNF219, ENSG00000272853, FAM174B, INTS15, TGFBI, PDS5A, HBP1, SAFB, ENSG00000223635, TSSC4, WDR18, VGF, DUS1L, MAGEA12, WASHC2FP, AC123912.2, OTUB1, AP000347.2,
GRAMD4, GRWD1, EHMT1, HPD, TRIM14, AL662844.4, ZNF844, TMEM87B, KLF6, MIOS, MCF2L, ENSG00000281676, SLC48A1, TMCC1, HELZ, MRPL12, SLC39A3, ENSG00000267340, CALM2, BOLA3-DT, SFTA2, TMEM234, ZNF3, NUCB1, AL080251.1,
CC2D2A, AANAT, AC092944.1, ENSG00000230022, ARHGAP31-AS1, FCRLB, GLT8D1, UPP1, SPOP, MARCHF2, CACYBP, TEX261, SEC22B, PREB, MARK3, ENSG00000269761, STING1, AP1AR, TRAPPC10, LINC00957, DCP1B, ENSG00000226652, PIK3C2B, KCNC3, PSMG1,
RFX2, FLG-AS1, ENSG00000265028, CCDC163, SERPINI1, SPIN1, ENSG00000259215, ARK2N, KCND2, CDIP1, ENTREP1, ENSG00000231154, AP3M1, SNHG16, IRS1, SETD1A, PVR, CACNA1G-AS1, RPL18, DDIT3, ANAPC16, ENSG00000264340, PSMD7-DT, NAPB, SLTM,
ENSG00000230953, ZYX, ENSG00000224157, NMD3, SRSF7, MADCAM1, MTG1, MIF4GD-DT, ENSG00000235790, RRP9, PLEKHD1, FGF14, ENSG00000251445, THBS4, MAGEA8, MRPS24, THAP9-AS1, ENSG00000238141, SH3BGR, NDUFS6, SMDT1, TAF2, CABLES2, NOP10, ATP6V0D1,
SPRING1, LINC02620, HRAS, MTG2, FH, TMEM147, TCP11, SYNE3-AS1, AC006064.1, MPP7, CDK5RAP1, ENSG00000279935, KAT6A, MYBL1, TTYH1, ENSG00000215448, NUP93, PSMC4, AC106037.3, ENSG00000154874, RAD9B, TRIM29, ATP6V0C, BANCR, DGKQ,
ZCCHC10, MFAP1, RASA2, ZNF280C, ENSG00000262678, CHRNE, ERLEC1, GSTA3, HYCC2, RPS3A, ENSG00000254779, MLEC, DAGLB, HEXIM1, ENSG00000204060, ACSS1, TMEM210, NADK2, ENSG00000276302, VMA12, CUL9, C1orf21, FBXO4, AC005523.1, AL356309.2,
PNPT1, ELMO1-AS1, DNAH9, TSPAN3, OLR1, DUSP8, MIR6080, NUP107, HAND2, AC073283.2, COLCA1, BAG5, RBL2, STK17B, PGD, MAPK8IP3, GALNT6, P4HA2, SDHAF3, KRT7, LFNG, SPATS2, MRPL11, ENSG00000257830, APLP2,
PFDN2, LNX1, ATP6V1A, AC008764.6, ADI1, UBAC2-AS1, STX3, ENSG00000254286, GEMIN2, NAP1L4, PPM1B, SMARCE1, NDUFB4, ZNF234, NUP153, AF111169.2, DDX46, TLE2, ADGRE3, ENSG00000227775, EEF1A1P23, MRPL47, CLPTM1, RASGEF1A, NEURL4,
DPY19L4, LINC03143, MT-TT, SERPINA5, CDKN2C, PKIB, TRIOBP, GMEB2, ZDHHC23, WASHC5, DCLRE1B, ENSG00000272277, PIGB, CLCN3, EXOC5, POLR2H, RSRC2, PDE4C, GOLM2, ENSG00000141858, PRSS57, L3HYPDH, ARID3A, ZNF335, PRR14,
AC144836.1, ENSG00000267036, KIF22, NPM3, GPR161, COX6CP12, ALDOA, ENSG00000260156, ENSG00000227398, GDI2, FKBP11, HNRNPM, CD8A, MT-ND4, ENSG00000278388, RBM48, PHB2, ABCB10, AC112219.2, COQ7, EPN3, PSMD11, UBR2, RNU6-1013P, NDUFA8,
AGFG1, ENSG00000255339, AL136985.2, UBC, PIH1D1, SNORD58B, RNU6-450P, ENSG00000264187, SOD2, PPM1N, HERC3, PAIP2, DTYMK, ENSG00000246263, SUGT1, Z93930.2, AK2, LZTFL1, METTL14, RER1, ULK2, AC026202.3, SPRYD3, GSAP, ENSG00000215146,
LOC101927018, TMEM120A, RNU6-92P, CHST4, BZW1-AS1, ENSG00000272384, EMC10, FGFR1, ANKRD55-AS1, SLC11A2, PABPN1, RBM5, DGKZ, NDUFV2-AS1, CAPZA2, PNKP, RPL18AP12, MANEAL, SPINK4, RAP1GDS1, ENSG00000231878, TKT, MCAM, SCN8A, DICER1-AS1,
CDC42EP3, ENSG00000237552, DOP1B, SCLY, TPPP2, ENSG00000233766, WIZ, SNRPD3, TMEM253, PIM1, CORO7, TMEM175, MTERF4, ENSG00000233038, ENSG00000261348, RABEP1, NDST2, CHAC2, CFAP221, EPM2A, PUSL1, RASSF7, FHIT, GGT1, TMEM179B,
LINC01569, SLC9A1, LINC00240, PROB1, CCDC77, RSPH3, SPHK2, SELENOS, TUBA1C, FUCA2, GTF2H3, CLDN4, C10orf88, NDUFA6-DT, FZD4, PCOTH, ENSG00000239926, RNVU1-34, TRIL, TMEM115, SACK1A, SDC4, SPR, CLMN, EEF1D,
TACR1-AS1, H3-3B, ENSG00000243402, AL121906.1, HSPA5, VCP, PLXNA4, SHANK1, CLK4, QKI, SSTR5-AS1, ACSL3, EMSY, GTF2IP1, AAMP, FN3K, KPNA7, LINC02983, FLJ46284, ARHGAP22, FGGY, PRKCE, SNW1, ZNF787, RRM2B,
C5orf34, SCRIB, DERL1, ENSG00000249774, CHKA, GTF2H1, AC087749.2, ZNF213-AS1, ZNF484, ENSG00000258754, LOC124903667, MIR99AHG, POMP, ARRB1, RPN2, TAS2R40, LRRC56, SOCS3, GRB2, VPS26B, IPO11, TADA2A, HIF1AN, VPS51, SMAD4,
SLC25A53, AC090844.2, AC099344.2, AC005606.1, PANK2, MRPS18C, MAD2L1, AC040914.1, ENSG00000271040, FASTK, HECA, TNFRSF10B, BACH2, GPI, PICART1, FMR1, TTLL4, RTTN, NUP133, CPD, CYC1, PXYLP1, ZNF230, ENSG00000283515, FRG1,
MBD3L1, GAD1, CBLL1, GNAS, H2AC21, RBM15B, PRECSIT, SEPTIN1, FBXL18, EMG1, ELN, ENSG00000230185, ZNF503-AS1, PITX1-AS1, DEPTOR, ZBED4, HNF1A, XIST, AL590666.1, EIF3M, FARP2, GGA3, STX18-AS1, GTF2B, TRMT9B,
ATF7IP2, TIMM22, ENSG00000283623, RPL7A, DNAJB4, MOSMO, ENSG00000278999, GUK1, TOLLIP-DT, ZNF827, CDNF, HIVEP1, ENSG00000252839, CCDC138, CGREF1, ZSCAN16, RBX1, PSMG2, GET1, EPAS1, AVIL, SLC38A2, SLC50A1, ZNF696, LRPPRC,
TBC1D19, DAXX, SUSD3, TERC, ZNF620, NOSIP, SLC25A44, NINJ2-AS1, SUGT1P4-STRA6LP, SLC25A5-AS1, TMEM11-DT, PANK1, RNU11, MMP24OS, MTA2, SNORD83B, NFU1, ENSG00000197182, TARBP2, RNU6-7, COQ8B, TMEM101, NDUFS5, ARHGEF10, GPRC5C,
LAMA2, CD63, GOT2, DVL1, IFT122, RAB11B-AS1, CTNNBL1, TEPSIN, ECI2, NKIRAS1, TSPAN17, AKAP1-DT, DICER1, PEDS1, PKN2, KCNH4, GUCD1, ALDOC, SZT2, METTL21A, NDUFB7, MLKL, TFIP11, SIL1, HOXA13,
CNGB1, ENSG00000272525, HSPA9, SCNN1A, COQ4, AK4, SHOC2, VAV2, Z82244.2, LINC00028, ZBP1, SORBS1, ENSG00000234233, TRIB1, GCOM1, TMEM256, DIMT1, ENSG00000236420, DNAAF8, ENSG00000260498, TRIR, SESN2, AC008443.4, HCN2, SEC14L5,
CDC14B, MKLN1-AS, AHI1, MKNK2, SUB1, PIGK, GOLGA6L2, GRB7, AP000477.1, HOXB6, FHDC1, COX20, CAPN11, ENSG00000235280, REEP6, LDHA, LCEP1, EPHX3, CYP4F8, TSR2, NFIA, LINC01431, LOC100996437, CCDC33, CDC5L,
DMWD, GTF2IP12, AL121944.1, ENSG00000256464, ENSG00000105793, CRPPA-AS1, GTF2H2C, AC079305.1, ACE2, F8, AC124276.1, LOC105369728, SHOX2, LINGO1, RMP24, DCXR, TMEM181, ATXN1, NR6A1, TFB1M, QNG1, MIR548AL, NSUN5P2, DDX55, NDUFA2,
ARPP19, POMT2, RHOH, TANGO2, ZNRF3-AS1, MSL2, PTK7, ANKRD42, ATP5F1E, KDM6A, RPL41, PRCP, RNA5SP85, CAAP1, ANKRD13A, ANKRD28, SCAP, ZBED8L, TAB3, LINC01812, DCAF8, ARL6IP1, DRAM1, COX19, CZIB,
SPATA2, EMD, DDOST, NEUROD4, PMS2P4, INPP5J, ACACA, TTC13, ENSG00000233836, DTX2, CDK9, TAPBPL, HEYL, SYP, ATF2, SPATA17, MT-TH, ENSG00000262633, IL11RA, RNF214, ELOVL7, MT-TL2, ZNF337, DDX41, ENSG00000230438,
NAPA, UBL7, SEMA5B, RPS16, TRAF2, DNASE1, ENSG00000271784, ZSCAN21, AL021878.2, SBF2-AS1, SMIM3, PLXDC1, AXDND1, ANXA6, POM121, ACSS2, DNAJB1, MISFA, STK4-DT, AC010205.1, IVL, ZNF17, LINC02941, MRPS11, ARHGAP1,
HOOK1, COX5A, PEX11G, MTX3, RORA-AS1, MIR210, SCP2, TPI1, DNAJC2, STPG1, PI4KB, SOCS3-DT, NCAN, LUC7L2, AHSA1, PNRC1, AAAS, SVIL-AS1, ENSG00000224032, EIF4EBP3, STYXL1, LIMS2, AL023693.1, WDR1, DOK1,
NUDT21, RNU6-1196P, GCGR, IQCN, ACCS, LIFR, MEGF8, COPS2, EIF4B, PAQR5-DT, DHX8, RNF216P1, GTPBP3, PIGC, HSPB6, RPL19, ARHGEF2, ELAPOR1, KCTD10, AF241728.1, ENSG00000269811, SLC60A1, SNX17, ACOX2, LUC7L3,
LOC105371046, PIEZO1, MTCH2P2, VPS9D1, MKRN1, CENPU, CARD19, PTER, C2CD3, CPEB4, CFAP276, DCAF13, SMYD5, SELENOI, MTMR2, Telomerase-vert, ENSG00000260281, SLC22A2, AL451085.1, KLHL38, NKAP, MRPL9, COL4A2-AS2, HSPA6, FRMD4B,
AC004223.2, EYS, CFLAR-AS1, RN7SL147P, AC015977.2, LINC01555, THOP1, PIGV, AP002360.2, WSB1, AC092567.1, EFR3B, TOB2, VPS13B-DT, ATMIN, MCM3AP, MEST, PAX6, CIAO2B, PRKCSH, ENSG00000204584, TMEM18, BTBD10, HSD17B1, SLC47A1,
RAB1A, PRRC1, TPTE2-AS1, CLN6, RPS14P6, OR7E14P, RNF185, LAS1L, ENTPD8, ENSG00000279794, OC90, SBDSP1, ERBB2, ENSG00000283472, ENSG00000260526, MFF, CHDH, DCXR-DT, GSTK1, CHIT1, GPR179, PDCL, YKT6, RBM38, AP1S1,
TXNDC11, METTL8, CASD1, LINC01767, LRRC49, PTTG1IP, KRT42P, TECPR1, TBC1D9, RPS4X, TCEA1, ENSG00000188002, TMSB4XP4, RALGAPA1, TAPBP, ENSG00000233516, ENSG00000265233, FLVCR2, DNAH11, ABTB3, ZFP36L2, HSP90B1, MACROH2A1, DUSP3, CNOT2,
RXRB, PGLYRP2, ZNF200, ARHGEF1, USP6NL, DNAAF11, PI16, LOC100421782, SRPK2, ENSG00000251675, HCG25, RARB, MRPL43, ST3GAL3, DHFR2, MGST1, PTPRS, PUS10, CNIH2, CHRM1, GNA11, NHEJ1, CYMP-AS1, SRP9, BBS2,
LMAN2, NEDD4L, SNORA50C, LRRC37A3, ARHGAP5, INTS10, PPIA, SMYD3, CHMP4B, LARP7, HNRNPH3, ENSG00000272677, CDKL1, AMHR2, ITPR1-DT, FASTKD1, PTRH1, MTRR, CAPRIN2, SH3PXD2A-AS1, AC099508.1, ZNF34, GNB1L, ENSG00000262660, HSD17B4,
TOPBP1, MAP2K2, PPP1R9A-AS1, ARHGEF3, ATP5MF-PTCD1, PRPF3, AL353708.3, RUSF1, AC078802.1, TGIF1, GSTP1, AC018511.2, METTL14-DT, PLET1, SLK, DOT1L, DDI2, ALDH3B2, OPA3, COMMD7, AC048383.1, KLHL20, NCLN, RAB3IL1, IBTK,
FAM199X, ENSG00000236953, SRSF5, SRRM1, SOAT1, TIGD1, LIN9, ENSG00000283234, DAAM1, THAP12, NRIP3-DT, ATN1, TATDN3, SRF, FSCN1, AC128687.2, MATN1, WRNIP1, IFT172, C17orf58, KRT8, B3GALT9, PHGDH, FBXO30, FOXA1,
PRR3, MTHFR, LAMP1, DHX34, DR1, AHCYL2, ENSG00000258186, RFC3, AC012313.9, PDSS2, ZNF551, SCAI, ZNF687, FPGS, CAB39, AC084036.1, CLPX, EPHX2, CLNS1A, ZNF782, FBF1, TP53I3, AC068987.2, SDR39U1, BX323046.1,
C10orf143, GNB1-DT, CTNNBIP1, MZT2A, AL133297.1, CHD1L, ENSG00000234571, BSG, MRRF, ENSG00000242759, SYNJ2BP-COX16, SIGLEC6, MPST, ZNF768, ENSG00000254067, ACE2-DT, AC093512.1, OAZ3, BOD1, NEMF, RIPK1, EHBP1, BRF2, LINC02356, LIN54,
LINC00662, ZNF283, MICOS10, NDUFC2-KCTD14, NLRP1, POLR3F, CACNA1D, TBX1, ENSG00000230310, ENSG00000265758, NUMA1, ATP10D, ZNF485, FBXW5, PIGT, TXN2, PRICKLE3, TOP1MT, ENSG00000263370, PLA2G4D, ENTPD1-AS1, MAGOH-DT, MAP2K5, EVA1B, ZSCAN9,
SFXN4, C1QTNF9, DNAAF9, GMDS, ABHD12, AP001267.1, LAG3, LOC102723838, SOS2, KNG1, EIF2AK4, BNIP1, PTMA, ZBTB9, ZNF529, UBAC2, APEH, MARCHF8, ANKRD46, PLA2G4C, ATP6V0E1P4, CBR4, MMACHC, MSL1, PAXBP1-AS1,
ZNF775, ENSG00000268784, C1GALT1, MRPL36, LRBA, RNA5SP60, KCNG1, XKR9, TRIP11, ACTG1P25, KLF13, GBA2, SNX8, SNRK, LINC02984, ENSG00000239969, FTO, LRRC37B, TAF13, GRIK4, LIMK2, GRM7, RNFT1-DT, BANP, NOP56,
ACTN4, IDH3B, PRKCQ-AS1, RBMX2P1, SIRT7, SLC14A1, LOC100507250, RAB11A, ENSG00000266955, VPS37D, SNORA17A, GP2, LOC105375268, CHRD, CXXC4-AS1, CEP120, SH3YL1, TXNRD1, MFSD8, MRTO4, ASH1L, LRRC37A6P, AUP1, TC2N, EIF3J-DT,
GTPBP8, EVI2A, SUV39H2, NPC2, POLR3B, ARFGAP2, RPL36AP21, DAAM2-AS1, ECI2-DT, ENSG00000250299, FAM169A, RBM14, FOXJ3, EXOC2, MLNR, NQO1-DT, C12orf76, IFI16, TSNARE1, LACTB2-AS1, CELSR1, SPTBN4, ENSG00000256028, FOXN3-AS2, HMBS,
BZW2, NCOR2, MZT2B, MLH1, SLC16A5, ZNF586, NDUFB1, KCTD18, FUBP1, GAREM2, FUZ, CYTH1, CDHR1, PABIR1, MORN5, ZNF554, NAA50P2, DHX35, PSMD14, ESYT2, FMO9P, ZNF414, DEFB123, KCNIP2, TIMM21,
RNU6-348P, MRPL52, CDV3, PHF12, CCDC30, GSTM4, PPIH, PARL, NEB, PYURF, CENPN, PDXDC1, NDUFA13, PEMT, HIGD2A, SRRM5, PLIN5, PLXNB3, ZC3H14, POLR2B, SMIM13, MTMR12, CFAP74, KIF16B, ENSG00000268903,
ENSG00000279476, ENSG00000270316, LAMB1, SPIRE2, PEAK1, NOP14, PXMP2, MACROD2, IL13RA1, DAB1, ENSG00000283142, MED19, AC027031.2, ZDHHC24, SLC71A3P, DENR, SLC2A9-AS1, CFAP69, GLUD1P3, TMC1, IGLV6-57, NRSN2-AS1, KCTD7, YLPM1, ANXA4,
HEMGN, TPCN1, AP001172.2, NPHP1, PSMA6, TAF12, ZC2HC1C, TMEM182, AC074044.1, RIMS1, KMT2B, DCLRE1A, SERTAD1, PPIF, LAMB2, PCNA, LGALS12, CKAP5, KIAA1958, DHRS7B, LINC01433, INF2, MYH10, MT-TE, YIPF3,
PAFAH1B3, ECI1, KRIT1, USP32, NELFE, IGHD3-10, MRPL16, ENSG00000258653, SLC29A2, LARP4, RNA5SP481, NMUR1, DNAJB9, SOCS4, BCAR3, VDR, GRHL3, MT2A, AP001046.1, KIF9, REL-DT, ENSG00000244036, LAMC3, LOC101928596, TSEN2,
GPATCH8, CCT4, NORAD, DPF1, C1orf105, ENSG00000279581, UBTD1, MATCAP2, ARL5C, STX2, PGBD4, MYPOP, ENOX2, ISCU, LAMB3, GORASP1, WDR45, HOMER2, NAALADL2, EIF2D, SMARCAD1, ENSG00000231770, RPL23AP21, PPP1R12B, ECE1,
NR2F6, HSD11B1L, ENSG00000253633, AL691403.2, LINC00853, AIG1, ENSG00000238290, UNC5B, BTNL9, LOC101927993, ATP1B1, IQSEC1, MYH9, MBD6, TOM1, HMGN3-AS1, SH3PXD2B, FAM193B, ENSG00000280186, PGK1, RLF, ACYP1, DNMT3A, ENSG00000278050, ACVRL1,
RYR2, ARRDC2, CNBP, LINC01366, NME6, SNORA74B, ACSM1, ERVE-5, LINC01132, AL589990.1, LOC124904411, DDX54, TTC32, ZNF114, GTF2H4, NECAB3, INPP5K, G2E3-AS1, RFX7, MXRA7, ENSG00000227262, LOC124902280, NIPA2, ENSG00000164053, LINC01919,
AC020765.2, UGCG, ADAP1, PTCD1, STN1, TMEM68, HTD2, CDC45, CRNKL1, SEMA3B, GABARAP, C3orf86P, LOC101929657, LINC01979, NEK1, RPL29, AP001269.4, SKIC2, RPS20, SARAF, DEAF1, TRMT44, SLC51A, NSUN5, POC1B-GALNT4,
PARK7, AKR7A2, CEP70, ENSG00000226330, RNU6-1216P, AC016405.2, STMN3, CHMP2A, ZC3H3, ENSG00000250244, AL121987.1, ARF6, PDS5B, RF02164, RPAP3, TSPAN12, MPZL3, ENSG00000258881, CT45A10, SNAP25-AS1, CEP20, MIR1302-4, MISP3, FIGNL1, ZMAT1,
MED4, ENSG00000250620, ENSG00000232240, COX6B1, ST3GAL4, KCNQ2, ZNF500, ADO, SHLD1, ZNF581, MAPKAP1, SCOC, WDR31, AL031432.3, AC135507.1, TZMP1, SWI5, MAGOH, ENSG00000225760, DAPP1, GALT, SRSF11, C19orf25, PTGES3, ZBTB21,
ZNF101, TSNAX-DISC1, SUGCT, ZZEF1, ENSG00000248884, PCSK5, LINC01010, COMMD4, CRY2, SACK1H, WDR62, EXOSC6, ENSG00000253133, SH3TC1, ZNF576, DMTF1, TRNT1, ENSG00000206145, SNRPB, ERCC5, CIAO2A, ZC3H4, FXYD3, ENSG00000267858, TMC4,
COTL1, AL807740.1, PDCD11, PPP1R7, CCNJL, IGF2BP1, ZNF780B, LINC01567, STAU1, SERPINA1, INTS8, ENSG00000273571, ELK1, MSANTD2, CTSD, ENSG00000124593, UBE2Q1, STT3B, SPEF2, SPATA2L, ENSG00000124224, TPRKB, KPNA2, CUL2, OCEL1,
AC004233.3, TERF2, AC098934.4, ARPC4, TBC1D16, CLHC1, MMRN2, ADAMTS9, LOC124902101, MIR1207, NLRX1, CEBPG, LINC01347, GABPB1, SCAT8, MITD1, MT-RNR2, ENSG00000176912, DCAF6, MIR1302-3, ADSS1, TRGV9, SPRED2, ATP5MF, TRPT1,
AP5M1, CATSPER4, ETV1, RCC1, ENSG00000242849, FAHD2A, LIPH, SGO2, SLC4A11, TVP23B, C21orf91, ZNF583, CFAP45, MIR373, PRRT3, DPH5, LINC01843, SEPTIN9-DT, GTSE1, ALG10B, ERO1B, DNAH7, PAFAH2, ELP5, ALDH1A3,
HSPB7, BRAF, VAMP2, DUSP6, AC013356.2, PSMG4, SLC27A5, ZBTB17, AC022509.3, RABGAP1L, GMEB1, HINT1, CORO7-PAM16, AMER1, GAS2, DSCAM-AS1, DTL, TRMT61B, CSRNP1, ITFG2-AS1, SLC61A1, KRTAP12-1, ADCY9, ZNF624, AC010319.5,
FYTTD1, ABCC4, CTNNA1, CLUL1, MFNG, SDF4, C1orf122, SEC31A, SHROOM3, KDM4B, LINC02985, GLIS2-AS1, ENSG00000271150, IGLV10-54, MIR4767, CHST2, JOSD2, LOC101927793, SLC7A7, BLVRB, SNU13, ENSG00000260057, USP31, POLG-DT, CFAP61,
ENSG00000279859, FRMD6, U91328.3, ENSG00000261423, VTRNA1-3, AL109614.1, RPS6KA1, GET4, AC096588.1, MMS22L, ATAD5, MKRN3, TMEM129, WDR55, CARMIL1, ATP6V1G2, ABCC5, CDYL, SELENOT, BTN2A2, KRT10-AS1, PTK2B, PRSS23, ENSG00000280232, LINC02532,
ENSG00000184220, FAABTP, SNORA16A, RCN3, BRSK2, GAA, USP48, C1orf35, ENSG00000255085, GTF3C5, EIF1B, COMMD2, RASSF8, LOC127814295, FLNA, RNASEH1, SRSF2, LINC02845, POLR1G, MIR4479, ENSG00000234076, C9orf72, CSNK1E, CAGE1, ALDH1L1,
TBX3, ACTR10, AC062004.1, VWA7, PRMT3, LINC02104, WDR24, TAB1, COX4I1, ENSG00000253445, ENSG00000260239, AC073314.1, RBM3, HAUS6, EP400, ENSG00000257303, RASSF4, KCTD20, PARAIL, LINC00857, GATB, ITGA7, COMMD6, TRAPPC13, H2BC3,
AL137224.1, ENSG00000180385, DIP2A, CLN8, TOP6BL, FDXR, RAC2, RPL36P8, PXT1, PSAP, MIR3914-1, SUMO2, HBZP1, ZFR, RBMXL1, ENSG00000242073, LOC102724023, CPLANE2, AC073957.2, RIMKLB, LINC02371, PPP2R5B, ENSG00000248840, ABHD17C, MINK1,
IFT43, CSNK1D, AC016405.1, YTHDF3, ENSG00000273189, GDAP1L1, DCAF4, STK17A, TIAL1, AC118553.1, NIBAN2, INO80B, TMEM41A, ENSG00000256100, ZSCAN26, APOL4, UTP14A, USP34-DT, ENSG00000270562, FHL3, KCTD15, CYP3A43, IVD, N4BP3, ECH1,
ZDHHC13, LINC01523, ENSG00000268849, VIPR1, MICALL2, PDGFB, NFIC, NHLRC3, ENSG00000250264, LRATD2, LRRC47, SBNO1, PPP1R12C, NXPH3, UBLCP1, PPP1CA, RND2, GK, STK11IP, AIMP1, ACTR3, EOGT, GAR1, SLC49A4, PINX1,
NME2, SOX9-AS1, SASS6, CTCF, ENSG00000283299, NCR3LG1, PPFIA4, NCOA6, LRRTM3, ZNF112, SHTN1, OXSR1, NDRG2, PDE4A, MICOS10-DT, MAZ, PSMD3, AC092681.3, KHDC4, CDIPTOSP, TSC1, ENSG00000111850, G6PD, LINC01305, TRIM3

Factor: ESRRA (estrogen related receptor alpha)
